Transcription factor: ZNF362 (zinc finger protein 362)
Species: Homo sapiens
Database: ChEA3 tissue library, liver
Content: genes co-expressed with the factor in samples of this tissue

Co-expressed genes (300):
DYRK1B BTBD2 ZBTB22 RGL2 DTX3 IFT140 AHDC1 NCKAP5L RERE MXD4 TEAD3 ZNF783 TCEAL4 CTB-50L17.10 SH3GLB2 C11orf68 PPP2R3B ZBTB12 ZNF358 MAP2K7 NFKBIL1 PPP1R37 HCFC1R1 PRR14 CCDC97
CHST14 ZBTB4 ENTREP3 CEP131 GPX7 CTBP1 SSBP4 MFAP2 ZNF777 TBCD MARK4 PPP1R12C CAPS OBSL1 WIZ ATF6B PYGO2 RPL28 HNRNPUL1 SGSM2 ANKRD23 GBA1LP QARS FBF1 SOX12
UNK CPSF1 CSNK1G2 FRS3 DCTN1 RP4-800G7.2 PATZ1 PTK7 SEMA4C MED12 PTOV1 SOX13 PIP5K1C THBS3 ZNF76 SMARCA4 STK36 TNRC18 CERCAM PRCC GIGYF1 ZBTB47 LRRC45 CCDC102A NYNRIN
PACS2 MXRA8 MAU2 LZTS2 EHMT2 MIB2 RANBP3 NTF4 TCEAL3 LEMD2 TSC2 SUGP1 BRD4 CC2D1B OR7C1 ARHGEF11 TJAP1 PIK3R2 MBD3 KCNK12 PLSCR5 RPL29P19 MED15 PRPF40B NISCH
JPH2 ZNF251 CRTC1 TLE5 CUEDC1 UPK3BL1 INO80B MMP23B SMARCD3 CDON COL5A1 TMEM259 PPP6R1 ASAP3 STRN4 RBM15B SH2B1 INPP5E TOM1L2 FIZ1 PRELID2P1 ZMIZ2 DUSP8P5 PPM1M P2RY11
XAB2 CNTROB NRXN3 HDAC5 KRT223P MYO9B IRX2-DT ZNF219 TAF6 BICRA LTBP3 CABCOCO1 EVI5L ZNF282 KCNC3 BRF1 TAOK2 PRAG1 CPNE1 OSBPL7 SLC39A13 B3GNT9 SPEG DMWD BMP1
DLGAP4 CCHCR1 TRIP10 EFS YPEL3 STXBP6 AC004985.12 OR2T10 COL16A1 SH3BP5L ZNF384 IRX2 PTGDR2 KLHL22 PBXIP1 GOLGA6L2 PSD2 SRGAP2 TTLL3 WNT5A TELO2 ZNF865 DTNB RAI1 CPXM2
CACNA2D3 TSNARE1 RAB11B CD248 ZNF579 PRKD2 H1-10 ABHD17A RING1 CCDC80 NREP FGD1 CCDC89 RP5-944M2.4 ZSWIM5 MOXD1 RHOT2 CEP250 ZFTRAF1 ZNF784 FBRS MAP3K6 SNAI2 LZTR1 FKRP
COL3A1 XRCC1 CASQ1 CLASRP PXN SAMD1 TENT5B STK25 BRAT1 BNIPL MEF2D MTA1 GGA1 ZNF213 SETD1A ZSCAN18 KRABD3 NXPH3 VTCN1 HOMER3 AIP RNF31 CLCN7 SRC HOXA3
PCED1A CAPNS1 HSPB1 CTD-2015B23.2 RNPEPL1 MXRA5 DVL3 MED25 CTDSP1 RAC3 B3GALT6 SYTL1 STARD3 SNAPC4 CORO6 PRR12 PORCN GRHL2 CACTIN EVA1B MARVELD1 SSTR4 PACS1 DGKZ SLC12A9
CCDC71 P2RX2 PHC1 NFATC4 ANKRD11 OPRL1 ANXA8 ZDHHC8 RP11-438L7.3 CARD9 SLC27A6 POU3F1 KIAA1755 DSC3 FBXW4 MTCL2 PTBP1 BRD3 ZBTB17 PRX HSD17B1 CENPB SCAF1 IFFO1 TP53I3
IRF2BP1 DCST2 MAP6 ANKZF1 WDR6 FBRSL1 SYMPK MEN1 ZNF74 DVL1 MED24 DDAH2 TMEM43 PPIL2 CHTF18 CCDC154 TBC1D22A ZNF212 RP11-339B21.8 RALGDS ZNF580 OVCH2 ANKK1 TMEM8B WDR62
